# Molecules associated with elastic fibres

Organism: Homo sapiens
Source: Harmonizome dataset Reactome Pathways 2024
Set type: pathway
Association: protein-pathway associations from curated pathways
Measurement: association by literature curation

Genes (37):
- BMP10 (bone morphogenetic protein 10)
- BMP2 (bone morphogenetic protein 2)
- BMP4 (bone morphogenetic protein 4)
- BMP7 (bone morphogenetic protein 7)
- EFEMP1 (EGF-like fibulin extracellular matrix protein 1)
- EFEMP2 (EGF-like fibulin extracellular matrix protein 2)
- ELN (elastin)
- EMILIN1 (elastin microfibril interfacer 1)
- EMILIN2 (elastin microfibril interfacer 2)
- EMILIN3 (elastin microfibril interfacer 3)
- FBLN1 (fibulin 1)
- FBLN2 (fibulin 2)
- FBLN5 (fibulin 5)
- FBN1 (fibrillin 1)
- FBN2 (fibrillin 2)
- FBN3 (fibrillin 3)
- FN1 (fibronectin 1)
- GDF5 (growth differentiation factor 5)
- ITGA8 (integrin subunit alpha 8)
- ITGAV (integrin subunit alpha V)
- ITGB1 (integrin subunit beta 1)
- ITGB3 (integrin subunit beta 3)
- ITGB5 (integrin subunit beta 5)
- ITGB6 (integrin subunit beta 6)
- ITGB8 (integrin subunit beta 8)
- LTBP1 (latent transforming growth factor beta binding protein 1)
- LTBP2 (latent transforming growth factor beta binding protein 2)
- LTBP3 (latent transforming growth factor beta binding protein 3)
- LTBP4 (latent transforming growth factor beta binding protein 4)
- MFAP2 (microfibril associated protein 2)
- MFAP3 (microfibril associated protein 3)
- MFAP4 (microfibril associated protein 4)
- MFAP5 (microfibril associated protein 5)
- TGFB1 (transforming growth factor beta 1)
- TGFB2 (transforming growth factor beta 2)
- TGFB3 (transforming growth factor beta 3)
- VTN (vitronectin)

Link: https://reactome.org/PathwayBrowser/#/R-HSA-2129379
